Organism: Rattus norvegicus
Source: miEAA, GO Annotations indirect mature

microRNAs (3):
rno-miR-208a-3p rno-miR-99a-5p rno-miR-494-3p

microRNA set: BMP binding (GO:0036122)
